E2F2 (E2F transcription factor 2)
Homo sapiens, ChEA3 tissue library, liver

Content: genes co-expressed with the factor in samples of this tissue

Co-expressed genes (300):
HBA1, IL40, FHDC1, EPB42, ANKLE1, XPO7, TRIM10, TMCC2, OSBP2, RHCE, SLC4A1, HBA2, SHISA7, SLC22A16, BPGM, KLF1, PHOSPHO1, DCAF12, TSPAN32, FECH, HEMGN, RUNDC3A, LYL1, YPEL4, EIF5AP2,
ABCB10, GYPE, GYPA, ALAS2, HMBS, ABCC13, TRAK2, MYL4, CR1L, MYT1, FAM117A, ACSL6, PPOX, NATD1, EPOR, PIGQ, CLK3, CTC-756D1.1, RBM38, GYPB, TENT5C, BTNL10P, UROD, RIPOR3, AHSP,
IFIT1B, TFDP1, TSPO2, KRT1, PRDX2, TANGO2, MARCHF8, TAL1, KEL, HMGB2, STK11, C21orf58, ICAM4, NARF, SLC25A39, GYPC, ANKRD9, ERMAP, HBB, FOXD4L1, HBM, DMTN, RPP40P2, NT5DC4, FAM178B,
BLVRB, SLC38A5, UBE2O, CPOX, DHRS13, PIM1, ADD2, MFSD2B, GKN2, HTRA2, AC104389.1, HBZ, Z84721.4, NUSAP1, UBAC1, C9orf40, MIGA2, SLC22A4, E2F8, NCAPG, SLC14A1, NFE2, YOD1, SLC6A9, SPTB,
NUF2, SPMAP2L, RFESD, C11orf21, HBG2, DNAJC6, GLRX5, TREML2, ACHE, MXD3, GATA1, DUSP21, KIF15, TCP11L2, CDC27, ATOSB, MINPP1, HJURP, TCEAL5, VCF1, HBZP1, CD36, HECTD4, RAB3IL1, ATP1B2,
CCNF, ARHGAP19, EPB41, PIP5K1B, REXO1L4P, ZNF273, ESPL1, DLGAP5, TBC1D22B, SMIM1, UROS, RRM2, BTRC, RNF123, H2AX, LBR, DNAJC9, MFHAS1, TROAP, RHD, FBXO7, PPME1, CIP2A, CDCA4, MARCHF3,
NSD2, SPATA9, SPECC1, KIFC1, CKAP2L, EHBP1L1, FBXO5, GTSE1, ODAD4, HMMR, HK1, CCNB2, KMT5A, RUMY2, TRIM59, NDC80, CENPE, XK, AMMECR1, SPTA1, ST3GAL2, SLC25A37, OR10X1, AC073850.6, PLK4,
MARK3, SOX6, RCCD1, POLQ, H2BC13, RAD23A, H3C3, ATG4D, NCAPH, SPC24, AC007256.5, RHAG, CCNA2, CDCA8, PARPBP, H4C4, KIF11, SHCBP1, H2BC17, H3C2, H2AC16, KIF4A, FOXO4, EIF4HP2, OR51A1P,
H2AC13, TRIM58, TMPO, IBA57, DCLRE1B, LIG1, H2AC17, VRK1, H2AC14, HERC2P2, H2AC12, PRC1, MOB1B, H2BC3, MKI67, RUMY4, H3C12, H2AC4, CIT, HBQ1, ST6GALNAC4, H4C14, KIF18B, H4C13, NF1P10,
RPIA, H2BC5, ANKRD61, CA8, RP1-34B20.21, ORC1, CDC25A, H2AC11, ANK1, MYBL2, SLC36A1, H4C6, KIF18A, KCNH2, EZH2, ABCB6, CDC7, FKBP8, DPF3, H3C15, H3C14, KCTD9P1, USP15, H2BC10, KNL1,
AP2A1, H2AC20, KIF22, TACC3, ABCA7, NPRL3, SOFU1, KIF2C, H2AC15, H2AC7, H3C13, CDKN2D, H3C7, CD46P1, USP32, OR2W3, ASPM, CYP19A1, H3C1, CDT1, FANCI, HIPK1, ESCO2, RBL1, ARL4A,
DYRK3, ABCC5, SLC25A21, SNCA, RP13-228J13.6, STIL, RAD51, MCM5, PKMYT1, CKAP2, SEC22C, BUB1, GMPR, ZNF451, MBOAT2, KIF23, LMO2, AC005730.2, FBXO34, H2BC18, EIF2AK1, SMC4, PCNT, WDR76, CCP110
